gallate
Homo sapiens, Harmonizome dataset GeneRIF Biological Term Annotations

Set type: biological term
Association: gene-biological term associations from literature-supported statements describing functions of genes
Measurement: association by literature curation

Genes (18):
- AKT1 (AKT serine/threonine kinase 1)
- DYRK1A (dual specificity tyrosine phosphorylation regulated kinase 1A)
- EDN1 (endothelin 1)
- EFNA1 (ephrin A1)
- ELP1 (elongator acetyltransferase complex subunit 1)
- ESR1 (estrogen receptor 1)
- FOXO1 (forkhead box O1)
- G3BP1 (G3BP stress granule assembly factor 1)
- HMOX1 (heme oxygenase 1)
- ICAM1 (intercellular adhesion molecule 1)
- KDR (kinase insert domain receptor)
- MAPT (microtubule associated protein tau)
- PRKAA1 (protein kinase AMP-activated catalytic subunit alpha 1)
- STAT3 (signal transducer and activator of transcription 3)
- TFPI2 (tissue factor pathway inhibitor 2)
- TNNC1 (troponin C1, slow skeletal and cardiac type)
- VCAM1 (vascular cell adhesion molecule 1)
- VEGFA (vascular endothelial growth factor A)
